Organism: Homo sapiens
Source: ChEA3 tissue library, circulatory
Content: genes co-expressed with the factor in samples of this tissue

Co-expressed genes (300):
GXYLT2, RUNX1, DACT3, PAK3, FAM231D, VDR, SNX30, TAB3, FAS, PHTF2, VCAN, EML4, GOPC, DSE, KCTD18, PPFIA1, ATXN1, DENND1B, ADAM12, PIM1, MDFIC, SH3PXD2A, TRAF5, CCN4, NR3C1,
FRS2, ABCA1, UMAD1, STK17B, CHST6, OSBPL8, ZNF197, MMP19, TNFAIP6, PTK2B, PRKCI, TSPAN2, CYLD, LNPK, BHLHE41, COL3A1, GPC6, CERKL, SHOC2, CDK14, BEND6, DENND2B, MAP9, PRKAB2, TRIM4,
CNST, SHOX2, PLEKHA2, FAM168A, BCLAF3, GCC2, ZNF605, COL6A3, ZNF655, AP4E1, TSHZ3, CLHC1, ALDH1L2, EMB, ZNF558, SLC30A10, BMPR1A, RNASEL, ANKRD44, LGR4, GOLGB1, CDKN2B, TREM1, KIF26B, MAP3K2,
AHI1, DOCK2, CMAHP, RAB31, BEST1, TRPS1, MALT1, URI1, EEIG2, NAB1, GLIS3, IL21R, MBP, BICC1, SLC15A2, RELCH, DNAJC22, FAM110C, DOCK11, NR1D2, STXBP3, DACT1, TMF1, USP32P1, SERAC1,
SUPT3H, SOD2, TMEM92, NHS, MTCO2P15, TNS3, ADCY7, PWWP2A, NOTCH2, SLC22A15, IFT80, ITGA11, CHRD, ZNF585A, CCDC14, TMEM263, SIPA1L1, SPTY2D1, SUGT1P3, SFT2D1, PLGLB1, ELMOD2, TTC14, NKX3-2, CFAP44,
ZNF23, VTI1A, MCTP2, STXBP5, AZI2, MAN1A1, ARHGEF40, SH3YL1, RNASET2, GPR135, CTBS, GRAMD2B, WIPF1, SOAT1, UTP14C, MR1, MS4A7, SPAG16, SIAH1, CH17-472G23.2, ENPP7P8, SIM2, RNF24, NBPF14, LIPN,
PRRX1, ZNF81, FTH1P15, TMEM161B, METTL6, RSBN1L, GNE, ADPGK, TCEA1, SMIM18, ATP11B, STAMBPL1, MBOAT2, CREG1, DOK6, ATP2B1, RSPH3, GSDMB, ATP13A3, PDGFC, YAF2, MBD4, FAM133B, RABGEF1, ITGAL,
OFD1, SIGLEC15, C1S, FYRD1, CCDC91, RP4-576H24.4, GK, AHR, ZNF217, TUT7, ALG11, TMEM167A, TAB2, HAVCR2, CILP, PRICKLE2, STK38, IL1R1, WHAMMP3, UBXN2B, NOD2, SCFD1, TGFBI, ZKSCAN7, GPCPD1,
OR7A17, YAP1, NFKBIZ, TRAPPC6B, BACH1, HPS5, AZIN2, DYNC2H1, DYRK2, FBXO25, KIAA1755, NOTCH2NLA, NBPF19, LPGAT1, SLCO3A1, PRDM6, KIZ, FAP, MAML2, SYTL5, TMEM167B, COL16A1, RP11-288H12.3, CTD-2623N2.3, GPR63,
MINDY2, RAB11FIP1, TMEM220, NCOA2, RASA2, MYO1G, MFAP3L, PRKG1, PARP8, CSDC2, C21orf91, HIF1A, GTF2H2, CH17-5A7.1, FPR3, TCTN1, IL1R2, RPGRIP1L, RBM7, ACBD3, IGIP, SLC11A2, THBS2, TRIQK, AEBP1,
MEOX1, DZIP3, COL1A2, SYAP1, ARL13B, NBPF10, UGGT2, ANKAR, PIWIL4, CSGALNACT2, DTWD1, ZNF417, CD300A, SLC38A9, PIGH, SIRPB1, TUBE1, RGPD8, VANGL2, ZNF331, SPRED1, APPL2, INTS6L, TM2D3, TEAD1,
DDR2, DPYSL3, SETDB2, DNAJC25-GNG10, AOAH, SPECC1, SELPLG, KRIT1, CALD1, ARHGAP30, SMAP2, ITGA4, CSPP1, LILRB4, JAKMIP2, QNG1, ADAMTS7P4, UBL3, ZNF136, RP1-7G5.5, RAB23, PDGFRA, ADAMTS2, TRAF3IP3, QRSL1P3

Transcription factor: RUNX2 (RUNX family transcription factor 2)
